Organism: Homo sapiens
Source: miEAA, GO Annotations indirect mature

microRNAs (171):
hsa-let-7b-5p, hsa-let-7e-5p, hsa-miR-1-3p, hsa-miR-106b-5p, hsa-miR-107, hsa-miR-10a-5p, hsa-miR-10b-5p, hsa-miR-1179, hsa-miR-1193, hsa-miR-1207-3p, hsa-miR-122-5p, hsa-miR-122b-3p, hsa-miR-1234-3p, hsa-miR-125a-3p, hsa-miR-1277-5p, hsa-miR-128-3p, hsa-miR-1285-5p, hsa-miR-1293, hsa-miR-1296-5p, hsa-miR-1297, hsa-miR-1299, hsa-miR-1303, hsa-miR-1304-3p, hsa-miR-1307-3p, hsa-miR-130a-3p,
hsa-miR-130b-3p, hsa-miR-133a-3p, hsa-miR-133b, hsa-miR-137-3p, hsa-miR-142-3p, hsa-miR-143-5p, hsa-miR-148a-3p, hsa-miR-148b-3p, hsa-miR-152-3p, hsa-miR-181a-5p, hsa-miR-181b-5p, hsa-miR-181c-5p, hsa-miR-181d-5p, hsa-miR-1825, hsa-miR-183-5p, hsa-miR-185-5p, hsa-miR-190a-3p, hsa-miR-193b-3p, hsa-miR-193b-5p, hsa-miR-195-5p, hsa-miR-197-3p, hsa-miR-19b-3p, hsa-miR-204-5p, hsa-miR-205-5p, hsa-miR-20a-3p,
hsa-miR-21-3p, hsa-miR-21-5p, hsa-miR-2116-5p, hsa-miR-216a-5p, hsa-miR-218-5p, hsa-miR-22-5p, hsa-miR-224-5p, hsa-miR-23b-3p, hsa-miR-26a-5p, hsa-miR-26b-5p, hsa-miR-29a-3p, hsa-miR-29b-3p, hsa-miR-29c-3p, hsa-miR-301a-3p, hsa-miR-301b-3p, hsa-miR-30c-5p, hsa-miR-3135b, hsa-miR-3138, hsa-miR-3182, hsa-miR-3187-3p, hsa-miR-328-3p, hsa-miR-330-3p, hsa-miR-335-5p, hsa-miR-339-5p, hsa-miR-361-3p,
hsa-miR-362-5p, hsa-miR-363-5p, hsa-miR-3652, hsa-miR-3664-5p, hsa-miR-3666, hsa-miR-370-5p, hsa-miR-371a-5p, hsa-miR-371b-5p, hsa-miR-372-5p, hsa-miR-373-5p, hsa-miR-375-3p, hsa-miR-378a-5p, hsa-miR-3914, hsa-miR-3934-5p, hsa-miR-3940-3p, hsa-miR-3974, hsa-miR-411-5p, hsa-miR-4257, hsa-miR-4295, hsa-miR-4303, hsa-miR-4421, hsa-miR-4422, hsa-miR-4430, hsa-miR-4435, hsa-miR-4465,
hsa-miR-4474-3p, hsa-miR-4476, hsa-miR-4483, hsa-miR-4520-3p, hsa-miR-454-3p, hsa-miR-4634, hsa-miR-4638-5p, hsa-miR-4639-3p, hsa-miR-4649-3p, hsa-miR-4659a-3p, hsa-miR-4659b-3p, hsa-miR-4670-3p, hsa-miR-4676-5p, hsa-miR-4677-5p, hsa-miR-4701-5p, hsa-miR-4725-5p, hsa-miR-4755-3p, hsa-miR-4761-5p, hsa-miR-4793-5p, hsa-miR-4796-3p, hsa-miR-483-5p, hsa-miR-484, hsa-miR-493-3p, hsa-miR-500b-5p, hsa-miR-5011-5p,
hsa-miR-504-3p, hsa-miR-505-5p, hsa-miR-5186, hsa-miR-5196-3p, hsa-miR-548az-5p, hsa-miR-548m, hsa-miR-548s, hsa-miR-548t-5p, hsa-miR-5693, hsa-miR-5697, hsa-miR-5698, hsa-miR-5699-3p, hsa-miR-575, hsa-miR-588, hsa-miR-595, hsa-miR-608, hsa-miR-6128, hsa-miR-616-5p, hsa-miR-640, hsa-miR-6499-3p, hsa-miR-6729-3p, hsa-miR-6745, hsa-miR-6748-5p, hsa-miR-6756-5p, hsa-miR-6766-5p,
hsa-miR-6777-3p, hsa-miR-6790-3p, hsa-miR-6793-3p, hsa-miR-6794-3p, hsa-miR-6807-5p, hsa-miR-6821-3p, hsa-miR-6832-5p, hsa-miR-6870-3p, hsa-miR-6876-5p, hsa-miR-7-5p, hsa-miR-7107-5p, hsa-miR-7108-5p, hsa-miR-7162-3p, hsa-miR-764, hsa-miR-8065, hsa-miR-8071, hsa-miR-875-3p, hsa-miR-92a-3p, hsa-miR-93-3p, hsa-miR-93-5p, hsa-miR-95-5p

microRNA set: organelle transport along microtubule (GO:0072384)
